Organism: Gallus gallus
Source: Gene Ontology annotations
Aspect: biological process
Evidence codes: IEA electronic annotation

Genes annotated directly (1):
- CUL3 (cullin 3): involved in, IEA

GO term: embryonic cleavage
The first few specialized divisions of an activated animal egg.
Identifier: GO:0040016
Parent terms: is a cell division; part of embryo development
